Euplotes vannus: curated Gene Ontology annotations
Source: UniProt-GOA
Evidence codes: ISS sequence or structural similarity

GTPase activity (molecular function, GO:0003924)
- P28268 (Tubulin alpha chain): enables, ISS
